Kinase: PAN3 (poly(A) specific ribonuclease subunit PAN3)
Species: Homo sapiens
Database: KEA3, HIPPIE library
Content: binding partners from HIPPIE

Interacting proteins (15):
ASF1A ASF1B ELAVL1 ETF1 HELZ HNRNPL MARF1 PABPC1 PABPC1P3 PAN2 SVIL TNRC6A TNRC6B TNRC6C XPO1
